Organism: Homo sapiens
Source: GenCC gene-disease validity submissions

Genes (2):
- COL2A1 (collagen type II alpha 1 chain): limited (autosomal recessive, Ambry Genetics)
- COL11A2 (collagen type XI alpha 2 chain): definitive (autosomal recessive, ClinGen) PMID:7859284 PMID:10677296; definitive (autosomal dominant, ClinGen) PMID:7859284 PMID:9506662; supportive (autosomal recessive, Orphanet) PMID:10677296 PMID:21438135

Disease: otospondylomegaepiphyseal dysplasia
Identifier: MONDO:0008975
